Organism: Homo sapiens
Source: Rat Genome Database disease ontology annotations
Evidence codes: IAGP association of genotype and phenotype

Genes annotated directly (1):
- ROBO1 (roundabout guidance receptor 1): IAGP from ClinVar; IAGP from OMIM; IAGP from ClinVar PMID:25741868

Disease: combined or isolated pituitary hormone deficiency 8
A combined pituitary hormone deficiency that has material basis in heterozygous mutation in the ROBO1 gene on chromosome 3p12.
Identifier: DOID:0061018
Synonyms: Combined Pituitary Hormone Deficiency 8; CPHD8
Parent terms: is a autosomal dominant disease; is a combined pituitary hormone deficiency
